# HMS2 (Hms2p)

Organism: Saccharomyces cerevisiae
Source: TFLink, small- and large-scale evidence

Targets (94):
ABP140, AIM6, APQ12, APT1, ARG4, BAT2, BIR1, BUB1, CAP1, COA6, CTH1, DAP2, DFG5, DML1, EMC2, ERG28, ESF2, FAR10, FEN2, GDH2, GSM1, GYP5, HEF3, HMS2, HXT15,
IMA3, INH1, INM2, IZH4, LOA1, MCD4, MGA1, MIX14, MRX10, MSN2, NUP159, PBP4, PDH1, PDR17, PEP7, PEX19, PHD1, PHM6, PHO5, PHO89, PIR5, POP2, PRP22, PSA1, PUS1,
RAD17, RAD28, RAD3, RBL2, REC102, RPI1, RPO41, SHE2, SKI8, SPL2, SPO20, SPR1, SRP101, SRV2, SSA3, STB4, STE3, SUI1, SUT2, SWI1, TAZ1, TCB3, TGL3, TIP1, TIP20,
TIR1, TRS33, TY1B-DR3, TY1B-DR6, TY1B-ER1, TY1B-PL, TY2B-DR1, TYR1, UFE1, UTH1, VPS41, WHI2, XDJ1, YCK1, YFH7, YOS9, YRF1-6, YRF1-7, ZRT1
